Dyschromatosis Universalis Hereditaria 3
Rattus norvegicus, Rat Genome Database disease ontology annotations

Identifier: DOID:9006892
Synonyms: DUH3
Parent terms: is a dyschromatosis universalis hereditaria
Evidence codes: ISO sequence orthology

Genes annotated directly (1):
- Abcb6 (ATP binding cassette subfamily B member 6): ISO from OMIM; ISO from ClinVar PMID:25741868
